Organism: Mus musculus
Source: Gene Ontology annotations
Aspect: cellular component
Evidence codes: IEA electronic annotation; ISO sequence orthology; ISS sequence or structural similarity

Genes annotated directly (3):
- Ppih (peptidyl prolyl isomerase H): part of, ISO
- Prpf4 (pre-mRNA processing factor 4): part of, ISS; IEA; ISO
- Sart3 (squamous cell carcinoma antigen recognized by T cells 3): colocalizes with, ISS; IEA; ISO

GO term: U4/U6 snRNP
A ribonucleoprotein complex that contains the extensively base paired small nuclear RNAs U4 and U6, a heptameric ring of Sm proteins associated with U4, the Lsm2-8 heptameric ring complex associated with U6, as well as several proteins that are unique to the U4 snRNP or U6 snRNPs, some of which remain associated with the U4/U6 snRNA both while the U4 snRNP is free or assembled into a series of spliceosomal complexes.
Identifier: GO:0071001
Parent terms: is a spliceosomal snRNP complex
